# MECOM (MDS1 and EVI1 complex locus)

Organism: Homo sapiens
Source: ChIP-Atlas target genes
Method: ChIP-seq peaks within 1 kb of the transcription start site, averaged over public experiments; at most 1,000 genes are listed

Genes ranked by mean peak score (1000):
GPR137, MAP3K3, TMEM65, TBC1D10B, MYL11, C2orf42, XRCC5, ATL2, HNRNPA2B1, CBX3, ANPEP, METAP1, KCNAB2, USP33, GSK3A, HMBOX1, CSK, FABP6, MAPKAPK3, CISH, GHRL, INTS9, CCZ1B, TIPE1, PRDM2,
JUP, VPS26C, KIAA1586, RPS6KA1, ARHGAP33, SNAP29, PI4KA, ZNF416, PRPSAP2, CCAR2, PRR14, RHOG, SEPTIN9, ZNF335, TMEM123, GTF2B, CLIC4, HEXB, THAP1, C2orf69, ITGA4, WDR43, ARHGAP25, SLC67A1, SPAG9,
PPME1, C2CD3, GSE1, VPS26A, RTN4, DNAJC1, CCM2, NR3C1, STX1A, UCHL5, RO60, RIC8B, RC3H1, RNF38, MECOM, SLX4, BAZ2B, MRPL38, PDCL3, PDE4D, SPG21, NOTCH2NLA, RAPGEF6, NRL, CALR,
PTS, RASSF5, ARHGAP30, BCAT1, VPS4B, SMNDC1, CDC50A, ARRB1, TRIM52, NUTF2, CENPT, ZC3H6, CRYL1, ZNF384, IL21R, MAGEF1, MAST4, TLX1, PDXDC1, MRPL34, NDUFAF6, RAD52, GBGT1, PPP1R16B, MADD,
TAF1B, GTF2IRD2B, H6PD, LCORL, NBR1, ANAPC4, VRK2, SRP54, RAB33B, TNIP1, SSRP1, MEF2C, CPT2, CHMP7, PRMT3, MPO, GAN, PTPN4, OSTF1, NMRK1, ZNF668, ZNF646, BTRC, LMNA, NCKAP1L,
USP32, POLD4, CDKN1B, ZNF76, GPX1, CDKN2A, SPATA9, RHOBTB3, RASA1, TTC21B, CEACAM21, NBPF1, ACTR2, CHRNA5, ESCO1, NOTCH2NLC, PDCD4, NDRG1, DCAF11, CCZ1, TAF13, SLC25A44, RNF139, H4C15, H4C14,
RASGRP4, OSGIN2, WASHC4, CPXM1, TACC1, INPP4B, RELT, UBXN2B, RRM2B, RPS19, GBE1, CAPN1, KIF3B, PAXBP1, RESF1, FEM1B, SLC39A13, SLAMF1, EPC1, RASA4B, RUNX3, MED14, USP3, CORO1A, CD164,
NACC1, TTBK2, ARHGAP31, KATNIP, GTF3C1, IPO7, STK11IP, XPC, LSM3, TPMT, KDM1B, VPS13C, CPOX, OSBPL8, EXOC6, TPRA1, TRAPPC3, SLC30A7, GNG2, SMARCD1, TLN1, CREB3, SQLE, MTHFD2L, HNRNPLL,
RNF149, TRIM24, ZNF799, ARRB2, SATB1, SDCCAG8, DENND4B, CEP170, AGO3, STOM, STRN3, AP4S1, CUL3, CKAP2, ZBTB37, IRF9, GABPB1, C6orf89, TXN, ICE1, ZNF443, CXCL2, BEGAIN, KDM3A, DNAJB2,
INPP5F, POMP, BAX, UBR5, DHTKD1, IGFBP7, RASGRP2, PRDM11, FBXO6, PRDX6, SPATS2, ABCA7, FBXO41, PIMREG, IWS1, NBN, YTHDF3, IL6R, TES, EBAG9, OARD1, NFYA, UBTD1, MMS19, CCNJ,
PDE7A, CLEC11A, ATXN3, ME2, FSIP1, RNF19A, GPN3, FAM216A, VAMP1, RPL27, LAMTOR3, NFKBIE, ETV3, NAGK, GMFG, GOLPH3, IL6ST, MTHFD1L, MPG, ASXL2, BORCS5, UNC45A, ARID5A, EXOSC4, FAM111A,
LTBR, SDSL, TMEM71, ZNF12, SMG7, SIGLEC6, DUSP6, SLC35E2B, TDG, TAF10, YES1, YIPF2, TIMM29, DBNDD1, MSH3, DHFR, DUSP5, THBS3, SYK, FLI1, SSB, ELF2, NT5C3A, SETD7, SLC25A32,
DCAF13, RFESD, HERC2, WDFY3, MTX1, SGK3, MRTFA, DYNC2H1, TMEM191C, DUSP12, MAP3K4, PHF20L1, HMGN4, SEC14L1, ITPR2, HESX1, APPL1, MICU2, TMBIM1, CYRIB, PARP2, SPATC1, RASSF2, CCDC6, AHCYL2,
BLOC1S5, SLC45A4, EIF2AK4, FZD6, CAPN5, RNF125, MICOS13, HSD11B1L, SLC25A23, ZZEF1, CYB5D2, OSBPL11, EIF1AD, BANF1, NIBAN2, STON2, PRKCB, PIKFYVE, WDFY2, GSK3B, WDR74, ARHGEF3, SLC1A5, ABRAXAS2, BIRC6,
LUZP1, GALNT7, IQGAP2, ARHGAP22, STXBP5, VEZT, FGD6, ZFAND6, STX6, TMEM39B, BBS9, PPP6R3, NTAQ1, TCF4, C11orf24, SEMA3D, RGP1, GBA2, TXNL4A, RBFA, CFLAR, ANKRD13D, SIPA1, GAPDH, ARFGEF1,
TRAPPC9, LAPTM5, CEP120, RNGTT, ELF1, LTB4R, ELMO1, CCSAP, BBLN, CCDC88A, PLEC, ASNS, TBC1D14, DENND6A, DEK, MED31, C17orf100, COMMD8, NHLRC2, DCLRE1A, RRS1, CA13, COXFA4, MXI1, FGGY,
HELZ2, WBP1, INKA2, LOC388282, PLAG1, CHCHD7, GCA, POLK, CERT1, ADAM17, TMCO6, LDB1, CTTN, FKBP1A, MPHOSPH6, STK40, SLC39A8, NIP7, COG8, RUFY1, APOLD1, PIM3, FAM168A, PSD4, DGKZ,
TGFB3, NIPAL2, CCNI, FNDC3A, BIN2, PDSS1, AGTPBP1, DHRS12, DSCC1, PIK3CA, GCLM, MYL12B, CRACR2A, DNAAF9, SLC25A16, SIRT3, PSMD13, MFF, GTF2A2, LPXN, COX6A1, PHB2, UBE2O, AANAT, GAA,
ANXA4, DCAF5, GOLIM4, TADA1, KAZALD1, BHLHE40, BICD1, CEP192, NAA25, DMXL1, COIL, RNPEP, NTRK1, KHDC1, DDX20, ZFYVE1, RSAD1, PRDM10, ARF4, BIRC2, NOTCH2NLB, SECISBP2L, PDCD7, MYBL1, TCP11L1,
NEK7, MTCH2, SDCBP, PIGV, MIER1, AAK1, RNF115, POLR3C, ZFP69B, RCL1, CHD1L, CAB39, CD38, SDHAF2, CPSF7, SMARCA5, ZSWIM7, TTC19, PROS1, ITGAV, ZNF318, MARCHF7, SECISBP2, HNRNPA3, OSBPL1A,
PCK2, PRPF40B, CSRNP1, RPAP2, GLMN, ZBTB45, GAGE7, GAGE6, GAGE5, GAGE4, GAGE12I, GAGE12F, GAGE12B, CNOT11, BTF3L4, LYPLA1, SEC31A, GFI1B, HEXIM1, PCYT1A, MMADHC, BRD7, ZBTB20, NCOA1, COQ2,
PRC1, ARL5A, LGALS12, RMDN1, NTNG2, PLBD2, SETX, ARHGAP27, UBE2D3, KAT6A, TOP1MT, LINC02210-CRHR1, ARL4A, ALDOA, EXOC5, AP5M1, DOCK2, HSP90AA1, JARID2, STARD3, ZBTB17, TLR6, RPS6KC1, SH3BP2, DYNC1LI1,
LPAR5, SVBP, ERMAP, ZNF195, ANGEL2, INTS5, USP6NL, JAK2, RALBP1, ABI2, TRIB1, AGGF1, FAM43A, PWP2, LOC102724159, FADS2, GFUS, CRKL, NDUFS3, KBTBD4, DPY19L4, SCCPDH, MSC, FRA10AC1, APTX,
PRKAG1, PLD3, C19orf47, ZFAND2A, NUDT4B, PDAP1, BUD31, USP15, NOMO2, SSX2IP, TMEM68, TGS1, SLC26A11, SGSH, SMIM10L1, PRH1-TAS2R14, CCDC171, ACY1, HOMEZ, SLC25A28, CD55, APPL2, CTSO, ITPRID2, TMEM131,
SNX2, PPT1, IL1RAP, TSC1, SUCLG1, PAQR8, NOTCH2, RNF220, MAP3K8, KBTBD2, EHD1, MCUB, RALB, DNM1L, TXNDC11, SERP1, EIF2A, SMG6, ZCWPW1, MEPCE, WASHC5, NSMCE2, FUBP3, P2RY1, CRLS1,
MALT1, SLC2A5, SLC35B4, TMPPE, GLB1, MAPK14, STRIP1, JRK, SAXO2, EFL1, GPN1, CCDC121, TTC21A, GORASP1, BZW1, UBE2G1, SLC25A51, PLEKHO2, SLC25A37, NOMO3, TMEM260, SNX17, PLCXD2, EIF2B4, UVRAG,
SLC35E2A, ZNF48, FKBP5, ATP2A3, NINJ2, TRPM2, ZNF202, FBXL17, VPS13A, NCOA2, TEX10, CEP135, GPATCH8, HMGN2, DPY19L3, GSTO1, TPT1, PISD, RABL2B, RIPK1, CHMP5, BAG1, MARCHF5, CPEB3, ACAP2,
DRC8, BMF, LIN54, USP13, NBEAL2, CISD2, SLC39A9, NEDD4, ERH, GSN, ARL2BP, ZNF143, MINK1, STX3, RIMBP3C, RIMBP3B, EIF5A, MAP1LC3B2, NUDT4, DMXL2, ARL2, PABPC1, MMD, FBXO5, OR2L13,
MPZL3, THOC3, THAP9, LYST, NSMCE1, USP31, DEDD, SMAGP, MTFR1L, ZNF696, DR1, GCSAML, MTMR14, LEMD2, TOX4, RAB2B, MLF2, C9orf72, DENND1B, MOB3B, ANKRD40, USB1, EFR3A, MINDY2, E2F5,
YTHDF1, ARL11, FBXW2, ZNF263, FOXP1, EEIG2, CLCC1, PEX5, B9D1, DYSF, NAGLU, GET1-SH3BGR, GET1, LRRC8C, RASAL3, ELOVL5, ARRDC4, ANKRD54, TERF2IP, KARS1, ATP13A1, TSTD2, NCBP1, TRAM1, MEMO1,
GPR180, ARSG, SLC29A3, PHF19, SMARCC1, VAV1, LRRC8B, AFTPH, UBE2L3, BZW2, ANKMY2, INTS6, BDH1, ABRAXAS1, FNIP2, TGFBR2, IL10RB, DEPTOR, TMED10, TIPARP, SLC20A1, ZNF623, FAM8A1, CPQ, SH2B3,
ABR, CLTA, CCDC88B, DYNLT4, SMPD1, CELF1, CASP9, IQSEC3, IFT88, SLC35F5, KLF7, LSM6, SMIM14, NUMBL, OSBPL3, EP300, CZIB, RNF44, SH3GLB1, SPIDR, CLSPN, METTL8, DCAF17, USP38, MYO18A,
DRC7, PLSCR3, LCOR, ADAM10, CD109, ITGB1, DENND3, SPAG16, FNIP1, RAB11B, PICALM, RALGAPB, BSDC1, NDUFB2, RALA, LEMD3, RNF145, HERC6, BAG3, MBD6, SHBG, TPM1, SHANK3, FAM222B, TBC1D4,
APBB1IP, LAMP1, CHGB, OSBP, NADK, GLI4, FANCL, BAZ1B, RABEP2, PTK2, FBXO4, SPTAN1, PUF60, KATNAL1, PITPNB, CSGALNACT2, TIGAR, IFT46, PHC1, PIK3R1, MICOS10-NBL1, MICOS10, GLRX2, FOXJ3, ETV6,
ARHGEF12, ZZZ3, DPP9, MTMR6, CMTM3, GNPNAT1, G3BP1, GPATCH1, STRADA, CLTC, DHRS4, CAPRIN2, POLI, GOT2, MGAT1, MOB1B, RBM6, BMPR2, COX5A, TMCC2, NSD2, CIPC, C3orf86P, HNRNPA0, CLN5,
ELK4, CNTRL, PRORP, PPP2R3C, SYPL1, MKRN1, ARAP3, CD63, ZNF319, P2RY14, PPIB, HACD3, NPAS1, FXR2, RCBTB2, RC3H2, RAB2A, TP53BP1, MAN1A2, KLHL5, EHBP1, DOLPP1, DNAJC25-GNG10, DNAJC25, RAMP1,
CEP55, TRPS1, ING1, WBP4, FRG1, STRIP2, LAPTM4B, DYRK3, RASA4, SYNRG, RAB21, UBA52, CMTR2, RUFY3, ISY1-RAB43, ISY1, NIBAN1, DDI2, BBS2, TPR, SUCO, ODR4, MINPP1, MIA3, COP1,
SEPTIN7, HDAC7, POLE4, ANKRD36C, HGS, ARL16, CXCL3, ZDHHC16, PGAP1, EXOSC1, PANK1, MARCHF6, SLC6A6, ROM1, EML3, MYCBP2, OGFR, PIP4P2, EEF1A1, UBOX5, GPSM2, FASTKD5, XPR1, SEH1L, FOXN3,
TMEM168, LMO2, FNTA, CMTM6, ZNF675, FBXL4, DGCR8, WNK1, HNRNPF, DCK, JAK1, SNX16, COQ8A, ZNF706, ZBTB6, NOMO1, NFKB1, SH2D3C, ANTXR2, SBNO1, RMND5B, TIGD2, LONP2, ABCC11, SRF,
STYX, SLC44A1, KANSL1, CNIH4, PPP1R18, TSG101, ZNF25, LYSET, MOAP1, PPM1B, TOE1, MUTYH, DNAJC10, PGAP2, DMTF1, FAM228B, NDUFV2, CUL7, ETNK1, TCTN1, R3HCC1, DPH6, SS18L2, IFRD1, CD2BP2
